Organism: Homo sapiens
Source: Probes & Drugs

Targets (7):
- DACA: inhibitor; drug target
- DACB: inhibitor; drug target
- DACC: inhibitor; drug target
- MRCB: inhibitor; drug target
- MRDA: inhibitor; drug target
- MRCA: inhibitor; drug target
- FTSI: inhibitor; drug target

Compound: carindacillin
